Phenotype: Synostosis involving the 1st metacarpal
Species: Homo sapiens
Database: Human Phenotype Ontology gene annotations
Description: Fusion of the 1st metacarpal with another bone. In contrast to the proximal phalanges of the digits 2 to 5, the proximal phalanx of the thumb is embryologically equivalent to the middle phalanges of the other digits, whereas the first metacarpal is embryologically of phalangeal origin and as such equivalent to the proximal phalanges of the other digits.
Identifier: HP:0009703
Synonyms: First metacarpophalangeal joint synostosis; Fusion involving 1st long bone of hand; Symphalangism affecting the 1st metacarpal
Parent terms: is a Metacarpal synostosis; is a Abnormal 1st metacarpal morphology
Child terms with annotated genes: First ray metacarpophalangeal synostosis (2)

Genes with this phenotype in their diseases (1):
- NONO (non-POU domain containing octamer binding): Macrocephaly-intellectual disability-left ventricular non compaction syndrome (ORPHA:466791, frequent)

Further genes annotated to more specific terms (1):
PQBP1
